Transcription factor: CHAF1A (chromatin assembly factor 1 subunit A)
Species: Homo sapiens
Database: TFLink, small- and large-scale evidence

Targets (83):
ACOX2 ADGRL1 AIFM1 ALDH18A1 ARID1A ATP11A BAD CAPS2 CBX3 CDYL CENPU CITED2 COX17 CPSF3 DAGLA DICER1 E2F6 ENPP3 EPC2 EPS15 FAAH FOXK1 GCLC GMPS GPR137
HNRNPA2B1 HTR5A IARS2 IGF1R INKA2 INO80C INSR INTS10 ITGB1BP1 KANSL3 KCNJ4 KDSR KMT2A KMT2C LNPEP LRATD2 MAML3 MARVELD1 MED23 MEMO1 MFAP3L MGAT4B MKNK1 MNT NSFL1C
NUDT3 OSBPL1A PADI1 PDE8A PLEKHA8 POFUT3 PPP6R1 PTEN SCAMP1 SGMS1 SLC39A10 SLC8A2 SMARCD2 SPRED2 SQSTM1 SSBP2 ST20 SYT7 TAF2 TJP3 TMEM121B TRAPPC9 UBC USP3 VPS36
WDTC1 WWOX WWP1 XPO7 ZMIZ1 ZNF395 ZNF521 ZNF609
